Organism: Caenorhabditis elegans
Source: Alliance of Genome Resources disease annotations
Evidence codes: IEA electronic annotation

Associated genes (4):
- ifa-3 (Intermediate filament protein ifa-3): implicated via orthology, IEA based on Vim (Mmu)
- mua-6 (Intermediate filament protein ifa-2): implicated via orthology, IEA based on Vim (Mmu)
- ifb-2 (Intermediate filament protein ifb-2): implicated via orthology, IEA based on Vim (Mmu)
- ifa-1 (Intermediate filament protein A;Intermediate filament protein ifa-1): implicated via orthology, IEA based on Vim (Mmu)

Disease: cataract 30
A cataract that has material basis in heterozygous mutation in the VIM gene on chromosome 10p13.
Identifier: DOID:0110248
Synonyms: CATARACT 30, MULTIPLE TYPES; Cataract 30, pulverulent; cataract Coppock-like; Cataract, Nuclear Diffuse Nonprogressive; CTRCT30; Dusty cataract
Parent terms: is a autosomal dominant disease; is a cataract
